Relations of Homo sapiens WEE1 in curated interaction databases, through Pathway Commons

WEE1 interacts with AKT1 (BioGRID) [PMID 15964826]; ANAPC7 (BioGRID) [PMID 36736316]; ARRB2 (IntAct/BioGRID) [PMID 17620599]; ATF1 (BIND) [PMID 15806162]; ATF2 (BIND) [PMID 15546613]; ATP5F1E (BioGRID) [PMID 36736316]; ATP5F1EP2 (BioGRID) [PMID 36736316]; BCL3 (BIND) [PMID 15829968]; BCR (IntAct/BioGRID) [PMID 27173435]; BRD8 (HPRD) [PMID 15070733]; BRPF3 (IntAct/BioGRID) [PMID 26496610, 31753913]; BRSK1 (HPRD) [PMID 15150265]; BRSK2 (BioGRID/HPRD) [PMID 15150265]; BTRC (BIND/IntAct/BioGRID/HPRD) [PMID 15070733, 25900982, 30067982]; CASP3 (HPRD) [PMID 9618490]; CBY1 (IntAct/BioGRID) [PMID 27173435]; CCDC138 (BioGRID) [PMID 36736316]; CCNA1 (BioGRID) [PMID 19858290]; CCNB1 (BioGRID) [PMID 19858290, 33961781]; CCNF (BioGRID) [PMID 33729478]; CCNYL1 (IntAct/BioGRID) [PMID 26496610]; CDC14A (BioGRID) [PMID 23051732]; CDC16 (BioGRID) [PMID 36736316]; CDC27 (BioGRID) [PMID 36736316]; CDCA3 (BioGRID/HPRD) [PMID 12679038].
WEE1 interacts with CDK1 (BIND/BioGRID/HPRD) [PMID 9268380, 10564259, 11751453, 15070733, 15735702, 19858290 and 1 more]; CDK2 (BioGRID/HPRD) [PMID 7743995, 9268380, 19858290, 20360007]; CECR2 (BioGRID) [PMID 31753913]; CEP350 (IntAct/BioGRID) [PMID 26496610]; CGN (IntAct/BioGRID) [PMID 27173435]; CHRND (BIND) [PMID 15070733]; CHUK (BIND) [PMID 15494311, 15808510]; CLASP1 (BioGRID) [PMID 36736316]; CNBP (IntAct/BioGRID) [PMID 25852190]; CPLANE1 (BioGRID) [PMID 36736316]; CREB1 (BIND) [PMID 15806162]; CREBBP (BIND) [PMID 15808510]; CRK (BioGRID/HPRD) [PMID 11839808]; CSNK1A1 (IntAct/BioGRID) [PMID 27173435]; CSNK2A1 (BioGRID/HPRD) [PMID 16085715, 18560763]; CSNK2A2 (BioGRID) [PMID 20372791]; CSNK2B (BioGRID) [PMID 18560763, 20372791]; CTNNB1 (BIND) [PMID 15592430, 15829968]; DENND4C (IntAct/BioGRID) [PMID 27173435]; DHRS4 (BIND) [PMID 15070733]; E2F1 (BIND) [PMID 11799067, 15574337]; E2F2 (BIND) [PMID 15574337]; E2F3 (BIND) [PMID 15574337]; E2F4 (BIND) [PMID 11799067, 15525513, 15782160]; EEF2 (IntAct/BioGRID) [PMID 25852190].
WEE1 interacts with EIF3F (IntAct/BioGRID) [PMID 32707033]; ELK1 (BIND) [PMID 15806162]; EP300 (BIND/BioGRID) [PMID 15494311, 33742100]; EPS15 (IntAct/BioGRID) [PMID 35044719]; ERBB2 (BIND) [PMID 15380516]; ERCC3 (BIND) [PMID 15893730]; ERRFI1 (BioGRID) [PMID 30067982]; ESR1 (BIND) [PMID 15808510]; ESX1 (BIND) [PMID 15897875]; FBXO38 (BioGRID) [PMID 30804394]; FBXW11 (BIND/IntAct/BioGRID/HPRD) [PMID 15070733, 16085715, 22017875, 25241761, 25332235, 25515538 and 2 more]; FBXW7 (BioGRID) [PMID 29346117]; GTF2B (BIND) [PMID 15897875]; H2AZ1 (IntAct/BioGRID) [PMID 32707033]; H2BC21 (IntAct/DIP) [PMID 22885324]; H3-4 (BIND) [PMID 15494311]; HDAC3 (BIND) [PMID 15494311, 15829968]; IFI35 (BIND) [PMID 15380516]; IKBKB (BIND) [PMID 15494311]; INA (IntAct/BioGRID) [PMID 32707033]; IPO7 (BioGRID) [PMID 35271311]; IPO8 (BioGRID) [PMID 35271311]; JUN (BIND) [PMID 15546613, 15806162]; KAT5 (BIND) [PMID 15829968]; KCTD3 (IntAct/BioGRID) [PMID 27173435].
WEE1 interacts with KIF13B (IntAct/BioGRID) [PMID 27173435]; KLF2 (BIND) [PMID 15735666]; MAP3K1 (BIND) [PMID 15829968]; MBD1 (BIND) [PMID 14633992]; MBD2 (BIND) [PMID 14633992]; MBD3 (BIND) [PMID 14633992]; MCM2 (IntAct/BioGRID) [PMID 27173435]; MCM4 (IntAct/BioGRID) [PMID 27173435]; MECP2 (BIND) [PMID 14633992]; MED1 (BIND) [PMID 15989967]; MUS81 (BioGRID) [PMID 21859861]; MYC (BIND) [PMID 15856024]; MYCN (BIND) [PMID 15660126]; NCOA3 (BIND) [PMID 15808510]; NCOR1 (BIND) [PMID 15829968]; NCOR2 (BIND) [PMID 15494311]; NDC1 (BioGRID) [PMID 36736316]; NEDD4 (BioGRID) [PMID 19953087]; NEK6 (IntAct) [PMID 17353931]; NFKB1 (BIND) [PMID 15494311, 15829968]; NPAT (IntAct/DIP) [PMID 22885324]; NR3C1 (BioGRID) [PMID 31182584]; NUP160 (BioGRID) [PMID 24927568]; ORC2 (BIND) [PMID 15910003]; PAXIP1 (BioGRID) [PMID 22990118, 27196765].
WEE1 interacts with PCBP1 (IntAct/BioGRID) [PMID 25852190]; PIAS2 (BIND) [PMID 15580267]; PIN1 (BioGRID) [PMID 9499405, 18062707]; PLK1 (BIND/IntAct/BioGRID/HPRD) [PMID 15070733, 18469858, 25659891, 32707033]; POGK (BioGRID) [PMID 35271311]; POLR2A (BIND) [PMID 15565158, 15808510, 15829968, 15899964]; PRKN (BioGRID) [PMID 35256949]; PSME3 (BioGRID) [PMID 35271311]; RB1 (BIND) [PMID 15716956]; RBAK (BioGRID) [PMID 35271311]; RBL2 (BIND) [PMID 15525513]; RELA (BIND) [PMID 15494311, 15652748, 15660126]; RUSC2 (IntAct/BioGRID) [PMID 26496610]; RUVBL1 (BIND) [PMID 15829968]; RUVBL2 (BIND) [PMID 15829968]; SERPINB13 (BIND) [PMID 15829968]; SFN (IntAct/BioGRID) [PMID 15778465, 36931259]; SIRT6 (BioGRID) [PMID 34244565]; SKP2 (BIND/BioGRID/HPRD) [PMID 15070733, 33574575]; SMAD3 (BIND/HPRD) [PMID 15761153]; SMURF1 (BIND/BioGRID/HPRD) [PMID 15761153, 28294307]; SP1 (BIND) [PMID 11988536]; SPAG9 (IntAct/BioGRID) [PMID 27173435]; SPTBN1 (IntAct/BioGRID) [PMID 25852190]; SRF (BIND) [PMID 15806162].
WEE1 interacts with TAB2 (BIND) [PMID 15829968]; TAF1 (BIND) [PMID 15899964, 15988478]; TNIP2 (BioGRID) [PMID 27609421]; TRIM25 (BioGRID) [PMID 29117863]; TRIM28 (BioGRID) [PMID 35271311]; TRIM66 (BioGRID) [PMID 31753913]; UBE2D1 (BIND) [PMID 15494311]; USP15 (IntAct/BioGRID) [PMID 27173435]; VIM (IntAct/BioGRID) [PMID 30021884]; VIRMA (BioGRID) [PMID 29507755]; WDFY3 (IntAct/BioGRID) [PMID 26496610]; XPO1 (BioGRID) [PMID 19858290, 26673895]; XRCC5 (BIND) [PMID 15910003]; YEATS4 (IntAct/BioGRID) [PMID 26186194, 28514442, 33961781, 36736316]; YWHAB (IntAct/BioGRID/HPRD) [PMID 10775038, 15324660, 17353931, 36931259]; YWHAE (BIND/IntAct) [PMID 15494311, 36931259]; YWHAG (IntAct/BioGRID/HPRD) [PMID 15324660, 17353931, 28514442, 33961781, 36931259]; YWHAH (IntAct/BioGRID) [PMID 28514442, 33961781, 36931259]; YWHAQ (IntAct/BioGRID) [PMID 11751453, 15161933, 15964826, 36931259]; YWHAZ (IntAct/BioGRID/HPRD) [PMID 15161933, 35271311, 36931259]; ZBTB17 (BIND) [PMID 15856024]; ZBTB33 (BIND) [PMID 15543138]; ZNF316 (BioGRID) [PMID 35271311]; ZNF8 (BioGRID) [PMID 35271311].